Organism: Nakaseomyces glabratus CBS 138
Source: Gene Ontology annotations
Aspect: biological process
Evidence codes: IEA electronic annotation

Genes annotated directly (2):
- DMC1 (recombinase DMC1): acts upstream of or within, IEA
- CAGL0I04224g: acts upstream of or within, IEA

GO term: meiotic gene conversion
The cell cycle process in which genetic information is transferred from one helix to another. It often occurs in association with general genetic recombination events, and is believed to be a straightforward consequence of the mechanisms of general recombination and DNA repair. For example, meiosis might yield three copies of the maternal version of an allele and only one copy of the paternal allele, indicating that one of the two copies of the paternal allele has been changed to a copy of the maternal allele.
Identifier: GO:0006311
Synonyms: gene conversion without reciprocal crossover
Parent terms: is a gene conversion; is a meiosis I cell cycle process
